Organism: Homo sapiens
Source: Harmonizome dataset DISEASES Text-mining Gene-Disease Association Evidence Scores
Set type: disease
Association: gene-disease associations from automated text-mining of biomedical literature
Measurement: association by text-mining

Genes (31):
TES, FAM215A, RENBP, TCN2, ANGPTL6, RNASE3, PHF12, MRC1, CD79A, IL5, CTSL, OR6B2, SAG, ACTA1, CLDN5, FOXL2, CD209, IKBKG, TACR1, EPX, CCL11, TSLP, TRIM37, STAT6, S100B,
CXCL1, CD4, APOLD1, ITGA4, MRAP, HM13

Gene list: toxocariasis
A parasitic helminthiasis infectious disease that involves zoonotic infection of humans by the larvae of Toxocara canis or Toxocara cati. The larvae invade multiple tissues like liver, heart, lungs, brain, muscle and eyes causing various symptoms including fever, anorexia, weight loss, cough, wheezing, rashes, hepatosplenomegaly, hypereosinophilia and ophthalmologic lesions. (Human Disease Ontology, DOID_9790)
